Organism: Drosophila melanogaster
Source: Alliance of Genome Resources curated wild-type expression

Genes expressed here (1):
- dpr10 (defective proboscis extension response 10): (embryonic stage 17, in situ reporter) PMID:30714906; (embryonic stage 16, in situ reporter) PMID:30714906

Further genes annotated to more specific terms (4):
htl, bon, mtSSB, nau

Structure: A1-7 ventral acute muscle 1
Dorsal-most ventral acute muscle of larval abdominal segments A1-7.
Identifier: FBbt:00058425
Synonyms: A1-7 VA1; A1-7 ventral superficial 2; A1-7 vs2
Parent terms: is a A1-7 ventral acute muscle; is a ventral acute muscle 1
Child terms with annotated genes: muscle cell of A1-7 ventral acute muscle 1 (4); abdominal 1 ventral acute muscle 1 (2); abdominal 2 ventral acute muscle 1 (1); abdominal 7 ventral acute muscle 1 (2)
